# V(D)J recombination

Organism: Homo sapiens
Source: Gene Ontology annotations
Aspect: biological process
Evidence codes: IBA biological aspect of ancestor; IDA direct assay; IEA electronic annotation; IMP mutant phenotype; ISS sequence or structural similarity

The process in which immune receptor V, D, and J, or V and J gene segments, depending on the specific receptor, are recombined within a single locus utilizing the conserved heptamer and nonomer recombination signal sequences (RSS).

Genes annotated directly (6):
- DCAF1 (DDB1 and CUL4 associated factor 1): involved in, ISS; IEA
- HMGB1 (high mobility group box 1): involved in, IDA PMID:9166431
- HMGB2 (high mobility group box 2): involved in, ISS
- LIG4 (DNA ligase 4): involved in, IDA PMID:9809069; IEA
- RAG1 (recombination activating 1): involved in, IMP PMID:14670978; IEA; ISS; IBA
- RAG2 (recombination activating 2): involved in, ISS; IBA; IEA

Shown not to apply (2):
- LIG1 (DNA ligase 1): involved in, IDA PMID:9809069
- LIG3 (DNA ligase 3): involved in, IDA PMID:9809069

Further genes annotated to more specific terms (9):
NHEJ1 NCAPH XRCC4 TCF3 SMC2 CYREN PRKDC SMC4 YY1

Identifier: GO:0033151
Synonyms: V(D)J joining; V-D-J joining; V-D-J recombination; V-J joining; V-J recombination
Parent terms: is a somatic diversification of immune receptors via germline recombination within a single locus
Child terms with annotated genes: immunoglobulin V(D)J recombination (10); T cell receptor V(D)J recombination (1)
